Disease: Waardenburg Syndrome Type 2
Species: Homo sapiens
Database: DisGeNET, curated associations
UMLS: C2700265
Class: Disease or Syndrome

Associated genes (5):
- MITF (melanocyte inducing transcription factor): score 0.80; CLINGEN, CTD, ORPHANET; 11 papers
- SOX10 (SRY-box transcription factor 10): score 0.57; CTD, ORPHANET; 2 papers
- KITLG (KIT ligand): score 0.51; GENOMICS_ENGLAND, ORPHANET; 1 papers
- SNAI2 (snail family transcriptional repressor 2): score 0.32; ORPHANET; 1 papers
- EDNRB (endothelin receptor type B): score 0.31; ORPHANET; 1 papers
